Phenotype: abnormal chloride level
Species: Mus musculus
Database: Mouse Genome Informatics, Mammalian Phenotype annotations of single-gene genotypes
Description: any change in the amount of chloride, the major extracellular anion in mammals; it plays roles in tissue fluid homeostasis and also helps maintain proper blood volume, blood pressure, and body fluid pH
Identifier: MP:0012007
Parent terms: is a abnormal ion homeostasis
Child terms with annotated genes: abnormal circulating chloride level (153); abnormal urine chloride ion level (20)

Genes whose perturbation gives this phenotype (1):
- Clcn7 (chloride channel, voltage-sensitive 7): Clcn7<tm5.1Tjj>/Clcn7<tm5.1Tjj> PMID:24820037

Further genes annotated to more specific terms (170):
Cdca5, Wnk4, Htr7, Sesn3, Mmut, Cisd1, Tmt1b, Cbx6, Ascc2, Entpd1, Dnajc14, Mdk, Tmem237, Usp20, Cdh23, Ing4, Chn1, Ap4e1, Rnf25, Slc12a3, Ermp1, Gimap6, Cul3, Clcnkb, Upk2,
Unc80, Dcx, Tmem218, Clvs1, Brms1, Hsd11b2, Akr1b1, Cldn17, Ppp1r35, Umod, Cnbp, Slc5a2, Nes, Gipc3, Aqp1, Abhd8, Zbtb4, Fbxl3, Eif4g2, Clcn2, Adgrb1, Herc1, Adamts1, Chtf18, Mc2r,
Slc25a4, Cpa2, Rbmx, Knop1, Camsap3, Ipp, Aldh16a1, Elmod1, Krt1, Tenm4, Kcne1, Skic2, Farsa, Oxgr1, Rrp8, Ush1c, Wwox, Rin3, Pdgfd, Slc26a3, Adcy9, Alk, Cacna1i, Rad21l, Lepr,
Asb1, Kifbp, Zfp536, Zbtb24, Kif1b, Myo7b, Slc29a3, Bsnd, Stub1, Slc4a1, Cldn34b2, Sord, Aqp6, Tgfb1, Mcrs1, Hspa5, Slco1b2, Cldn7, Prss35, Adcy6, Atrip, Cul4a, Slc28a1, Dbn1, Cpe,
Psg25, Prkab1, Ghr, Nucks1, Rnf7, Kctd1, Myl12b, Eif4enif1, Agpat1, Slc12a1, Ift20, Mtif3, Bhlhe40, Foxo3, Zfp341, Dach1, Srp9, Avpr2, Klhl3, Gena383, Cstdc2, Lrba, Hmbox1, Scnn1b, Zscan10,
Spmap2l, Tmprss15, Atf2, Tppp, Aff3, Ajap1, Elk4, Kcnk5, Slc4a11, C1qa, Hsd17b1, Apoc4, Macir, Gys2, Vsx1, Izumo1r, Cdca8, Phip, Proser2, Atp6v0a4, Mybpc3, Eif4g1, Tfcp2l1, Acat2, Stk39,
Fbxw18, Stx19, Ppie, Nfat5, Clcnka, Ehd1, Tbc1d4, Cldn4, Clk1, Carf, Ptpn20, Traf2, Gad2, Gar1, Acsm2, Spp1, Wfdc18, Adad1, Plppr5, Cyp11b2
